Organism: Homo sapiens
Source: Enrichr library DisGeNET
Set type: genes associated with a disease
Resource: https://www.disgenet.org

Genes (34):
EGFR MIRLET7C NOS2 TP53 ZMYND10 HLA-B SERPIND1 DAPK1 HLA-DQB1 PMEL KRT14 SP1 HIC1 HLA-DRB1 FHIT NOS1 ZNF582 RBM45 PCDH10 IBSP STIL SEC14L2 CADM1 CDKN2A PDXP
UBE3A STS KLF2 CYCSP38 RIPK4 IVL PYCARD PSMA1 TERT

Set: Low Grade Squamous Intraepithelial Neoplasia
